cellular response to arsenite ion
Xenopus laevis, Gene Ontology annotations

Any process that results in a change in state or activity of a cell (in terms of movement, secretion, enzyme production, gene expression, etc.) as a result of an arsenite ion stimulus.

Identifier: GO:1903843
Parent terms: is a cellular response to arsenic-containing substance; is a cellular response to oxygen-containing compound; is a response to arsenite ion
Aspect: biological process
Evidence codes: ISS sequence or structural similarity

Genes annotated directly (1):
- vcp.S (valosin containing protein S homeolog): acts upstream of or within, ISS
